Organism: Arabidopsis thaliana
Source: Gene Ontology annotations
Aspect: molecular function
Evidence codes: IMP mutant phenotype

Genes annotated directly (1):
- KCR1: enables, IMP PMID:19439572

Shown not to apply (1):
- KCR2: enables, IMP PMID:19439572

GO term: acetoacetyl-CoA reductase activity
Catalysis of the reaction: (R)-3-hydroxyacyl-CoA + NADP+ = 3-oxoacyl-CoA + NADPH + H+.
Identifier: GO:0018454
Parent terms: is a oxidoreductase activity, acting on the CH-OH group of donors, NAD or NADP as acceptor
